Phenotype: decreased histone H3-K4 acetylation at LTR during vegetative growth
Species: Schizosaccharomyces pombe
Database: PomBase single-locus phenotype annotations
Description: A cellular process phenotype observed in the vegetative growth phase of the life cycle in which acetylation of lysine at position 4 of histone H3 occurs to a lower extent than normal at long terminal repeat (LTR) regions.
Identifier: FYPO:0008256
Parent terms: is a decreased histone H3-K4 acetylation during vegetative growth

Genes whose perturbation gives this phenotype (1):
- mst1 (histone acetyltransferase, KAT5 family Mst1): mst1-ts (unknown, Not assayed or wild type, Chromatin immunoprecipitation experiment) PMID:25356590
